# atrial heart septal defect 9

Organism: Homo sapiens
Source: Rat Genome Database disease ontology annotations
Evidence codes: IAGP association of genotype and phenotype

An atrial heart septal defect that has material basis in heterozygous mutation in the GATA6 gene on chromosome 18q11.

Genes annotated directly (1):
- GATA6 (GATA binding protein 6): IAGP from ClinVar; IAGP from OMIM; IAGP from ClinVar PMID:25741868

Identifier: DOID:0110114
Synonyms: ASD9; atrial septal defect 9
Parent terms: is a autosomal dominant disease; is a atrial heart septal defect
